Organism: Xenopus tropicalis
Source: Alliance of Genome Resources disease annotations
Evidence codes: IEA electronic annotation

Associated genes (1):
- slc5a7 (solute carrier family 5 (sodium/choline cotransporter), member 7): implicated via orthology, IEA based on SLC5A7 (Hsa)

Disease: autosomal dominant distal hereditary motor neuronopathy 7
An autosomal dominant distal hereditary motor neuronopathy that is characterized by slowly progressive distal atrophy and weakness affecting first the upper limbs and later the lower limbs and vocal cord paresis and that has material basis in heterozygous mutation in the SLC5A7 gene on 2q12.3.
Identifier: DOID:0111199
Synonyms: dHMN7; DHMN7A; DHMNVP; DHMNVPy; distal hereditary motor neuronopathy, Harding type VIIA; distal hereditary motor neuronopathy type 7
Parent terms: is a autosomal dominant distal hereditary motor neuronopathy; is a motor peripheral neuropathy; is a Vocal Cord Paralysis
